# potassium ion transport (GO:0006813)

Organism: Caenorhabditis elegans
Source: WormEnrichr library GO Biological Process 2018
Set type: genes annotated to a Gene Ontology biological process

Genes (12):
eat-6 egl-2 exp-1 kcc-1 kcc-2 kqt-1 kqt-3 kvs-1 slo-1 slo-2 sup-9 twk-18
